JDP2 (Jun dimerization protein 2)
Homo sapiens, DoRothEA, low-confidence levels D and E

Confidence scale: A (highest, curated) to E (lowest, predicted from motifs or co-expression)

Confidence E, negative mode of regulation (2):
ATF3, DDIT3

Confidence E, positive mode of regulation (520):
PMCH, TTC39A, KRTAP4-9, CCDC102A, ISYNA1, ELMO1, MTMR2, LLGL1, SLC9A1, BCL2L14, DNAJB1, CLEC11A, CADM2, MRLN, MMP28, ZNF438, COL5A1, IGF2BP3, VOPP1, RIMS1, SCARA5, JMJD6, ABCC3, RAB29, BST2,
CAPS2, VIM, KRTAP19-5, BCR, PLCZ1, LAMTOR4, DAGLA, EMILIN2, PTPRM, SLC9C2, EPB41L2, ADGRG4, HIC1, SPON2, APOBEC1, FAM89B, WHRN, CLEC3B, TIMP2, TSPAN4, CMTM1, LMTK1, PODN, EVC2, S100A13,
ITGAM, NTAN1, OR5B3, SLC67A1, RCN3, PGR, L3MBTL4, NICOL1, CLU, ANKRD6, CACNB4, NCF4, GZMH, LHX6, SMYD3, CHST12, SSBP4, CXorf65, PCDHB6, COL6A2, SDSL, RARA, GALNT8, RHBDF1, GZMK,
PLK3, SLC1A7, HYAL2, DOK2, TNS1, HLA-DPB1, SPIC, TMC5, MFGE8, TSC22D3, ARRDC2, APOBEC3B, TRAPPC5, DLC1, FIRRM, MAPK7, DENND2A, GRIA1, KDM8, DDAH2, TMEM156, ACAP3, SIAH2, OSBP, FOCAD,
CELF1, WAPL, SLC25A43, USP18, SH3RF2, EMP3, CSF1, DEPDC5, AQP1, RPP25, IL36A, PLD3, KIAA0930, ING4, GSN, TSKS, FGFR1, GRIN3A, HTRA3, TINAGL1, LYG2, PALM, GLIPR1L2, LETM2, IRAK3,
RASIP1, FBLN2, ABCD3, CDR2L, TNIP3, ADCK1, MOK, PARD6A, CLDN15, PROSER2, SLC16A5, DYNLT4, PPP1R18, ADA, GDI1, PTCH2, PPP1R14A, VSIR, RILPL2, CD99, RIN1, RGS22, ARAP3, MOB3A, CST3,
RASSF1, VPS37B, PTK2, DOP1A, FBLN1, SAAL1, CSF3, TRPV2, DCN, IGFBP6, SHF, FMNL1, GPNMB, RERE, GPR87, KLF2, IGF2BP2, CABLES1, IRF2BP2, PLEKHO2, KCNMA1, SVBP, ZBTB46, S100A10, DICER1,
TNS2, GLIS2, PLEKHB1, CNTFR, NFKBID, PMP22, CALHM2, CHRNA6, AVPR2, ARHGAP45, RRAS, STAP2, LTBP4, GPR153, CD1D, FAM167A, SH3GL1, GBA2, DDX3Y, IGSF21, CMKLR1, KIF18A, ARC, TSSC4, TRAM2,
HCFC1R1, MEX3D, PYCARD, TMSB4X, DDX60L, QSOX1, TGFB1I1, GDPD5, ISLR, SLC22A17, N4BP3, MAP3K19, CAVIN1, JOSD1, LAMB2, AGAP9, CREB5, ZXDB, XPO6, ASB9, MAP3K7CL, ARRB1, P4HA2, CRIP1, CSF1R,
SLC27A3, PROCR, WTIP, CA3, CHEK2, TET2, CCDC88A, CTSV, CCN5, IL31RA, ITPRIP, CEACAM21, TXNDC8, RGS2, CLPX, KRTAP9-2, NOS2, RADIL, ELAVL2, LMNA, ANAPC10, CALD1, ANKRD13B, DSE, ABHD14A,
UGT2B10, PCGF2, C12orf57, DEDD, PLEKHG3, SPTBN1, KANK2, CDC42EP1, IL17D, AGAP3, RAB4A, CTDSP1, SLFN12, COL6A1, BCL6B, SFXN3, CCND3, SHC4, PROM1, LYL1, PRSS36, SULT1A3, HHIPL1, KERA, COLGALT1,
CDC42EP2, ELN, TMEM200B, DDX3X, OR2M7, GSTM5, RAPGEF4, FES, C1QTNF2, CORO2B, OR5B2, SLC9D1, KATNIP, HS6ST1, PTMS, FCGRT, SRRM3, SYNE2, CNPY4, RASGRP4, NUMBL, LAT2, CTBP1, USF2, SPRED2,
KRTAP27-1, TNFSF12, IER5, OAF, ANXA1, PRR29, PCSK5, ADAP2, CCND2, S100A4, SH2D4A, CCM2, UGP2, MAP3K3, ITGB1BP1, STXBP1, MYH13, GSPT1, PPM1M, TUSC3, GCNT2, PLAC9, CAMTA1, CPNE2, PXDC1,
PHLDA2, PKN1, MMP19, RFTN2, SIX2, VPS35L, SSC5D, JUND, INSYN1, FRMD6, ADAM33, CCDC92, PLEKHM1, LYST, PNMA8B, SUN1, CAMKK2, TAL1, ZNG1E, TSC22D1, ARHGEF2, RENBP, SIPA1, FEZ1, PCLO,
TMEM150B, SOCS4, SRGAP2, CERCAM, PABIR2, IGHMBP2, RAB32, ST3GAL2, SPINDOC, TNXB, ZBTB40, HOXB2, SAMM50, MARVELD1, BHLHA15, NSMCE3, RAB3IL1, TDRD10, DAGLB, CHRNB4, MKNK1, MCC, SACM1L, PHF24, ABT1,
RRM2, S100A6, OR2B3, FBXO17, MAP1S, DNM1, FBLN5, EPHA2, RNF130, IFFO1, PECAM1, PKDCC, FAM111B, WIPF1, HSPB2, HYAL3, VAT1, MXRA8, GAS2L1, ERC1, PPP1R15A, EHD2, UBXN6, AIP, MMP26,
SMG9, OR4D9, ZCRB1, SLC4A4, ARRB2, TMEM100, SMAD6, RPL24, HDAC9, MOB3C, SPINK9, VCAM1, TCEANC, ELF1, CCDC102B, DUSP6, NRROS, SIK3, AFP, ODAD3, MMP23B, GAL3ST4, UBTD1, CHN1, FYN,
CFD, CEP128, EFCAB5, OR2M5, KRT5, EPHX1, KRABD3, H4C16, FKBP10, ARHGAP22, PPP2R5B, CTRB1, MICAL2, KRTAP4-7, RASSF2, DPT, IER5L, HBP1, SAMSN1, ZEB2, KLC1, CNRIP1, MED23, LYRM9, TBC1D26,
ARHGEF40, EHBP1L1, BMAL1, OR2M3, TNFRSF14, CYTH3, MAGEE2, CNN2, GPATCH2, GPSM3, IFT38, SCARF2, OSBPL8, OTUB2, ANAPC5, PRR14, CRLF2, BZW2, ZBTB47, FLI1, YAE1, OR51T1, DDB1, DRAM1, OLFML3,
ARID1A, UCN2, MSX1, DEXI, NENF, VILL, CYGB, FAM20A, SAMD7, OR6C75, SCN1B, METRNL, BLID, AP2A2, PLXND1, RUSC1, H4C3, SKI, ANTXR1, TFE3, SLC25A19, LASP1, SLC15A3, KRTAP21-3, PLEKHG5,
GIMAP4, ACCSL, DDR2, SCARB1, TMPRSS3, SYDE1, ITGB5, SLC16A2, FSTL4, DBN1, TWIST2, BAG2, CMTM3, DOK1, ERGIC1, HSPA12B, AEBP1, TAMALIN, TGFB1, TP53I13
